GO term: pyrimidine-containing compound biosynthetic process
Species: Bos taurus
Database: Gene Ontology annotations
Description: The chemical reactions and pathways resulting in the formation of a pyrimidine-containing compound, i.e. any compound that contains pyrimidine or a formal derivative thereof.
Identifier: GO:0072528
Synonyms: pyrimidine and derivative biosynthetic process; pyrimidine-containing compound anabolism; pyrimidine-containing compound biosynthesis; pyrimidine-containing compound formation; pyrimidine-containing compound synthesis
Parent terms: is a biosynthetic process; is a pyrimidine-containing compound metabolic process
Child terms with annotated genes: pyrimidine nucleotide biosynthetic process (32); pyrimidine-containing compound salvage (9); pyrimidine nucleobase biosynthetic process (7); thiamine-containing compound biosynthetic process (4); pyrimidine nucleoside biosynthetic process (1)
Aspect: biological process
Evidence codes: IEA electronic annotation

Genes annotated directly (1):
- CAD (carbamoyl-phosphate synthetase 2, aspartate transcarbamylase, and dihydroorotase): involved in, IEA

Further genes annotated to more specific terms (37):
- A0ABI0NL44
- A0ABI0P0L4
- AK9 (adenylate kinase 9)
- CDA (cytidine deaminase)
- CDADC1 (cytidine and dCMP deaminase domain containing 1)
- CMPK1 (cytidine/uridine monophosphate kinase 1)
- CMPK2 (cytidine/uridine monophosphate kinase 2)
- CPS1 (carbamoyl-phosphate synthase 1)
- CTPS1 (CTP synthase 1)
- CTPS2 (CTP synthase 2)
- DCK (deoxycytidine kinase)
- DHODH (dihydroorotate dehydrogenase (quinone))
- DTYMK (deoxythymidylate kinase)
- DUT (deoxyuridine triphosphatase)
- MTOR (mechanistic target of rapamycin kinase)
- NME1 (non-metastatic cells 1, protein (NM23A) expressed in)
- NME2 (NME/NM23 nucleoside diphosphate kinase 2)
- NME3 (NME/NM23 nucleoside diphosphate kinase 3)
- NME4 (NME/NM23 nucleoside diphosphate kinase 4)
- NME5 (NME/NM23 family member 5)
- NME6 (NME/NM23 nucleoside diphosphate kinase 6)
- NME7 (NME/NM23 family member 7)
- NME9 (NME/NM23 family member 9)
- RRM1 (ribonucleotide reductase catalytic subunit M1)
- SHMT1 (serine hydroxymethyltransferase 1)
- SLC19A2 (solute carrier family 19 member 2)
- SLC19A3 (solute carrier family 19 member 3)
- SLC25A19 (solute carrier family 25 member 19)
- TK1 (thymidine kinase 1)
- TPK1 (thiamin pyrophosphokinase 1)
- TYMS (thymidylate synthetase)
- UCK1 (uridine-cytidine kinase 1)
- UCK2 (uridine-cytidine kinase 2)
- UCKL1 (uridine-cytidine kinase 1 like 1)
- UMPS (uridine monophosphate synthetase)
- UPP1 (uridine phosphorylase 1)
- UPP2 (uridine phosphorylase 2)
